Organism: Homo sapiens
Source: Harmonizome dataset COMPARTMENTS Curated Protein Localization Evidence Scores
Set type: cellular component
Association: protein-cellular component associations by integrating evidence from manual literature curation
Measurement: association by literature curation

Genes (58):
RASSF9, SREBF1, TMED7, SREBF2, SEC24C, AP2A1, SEC24D, TICAM2, SEC31A, AFTPH, AP1S1, NCALD, AP1G2, SEC13, VMA21, CA4, HLA-DRB4, HLA-DRA, HLA-DRB1, HLA-DRB3, HLA-DRB5, VAMP2, LMAN1, SEC24A, SEC23A,
SEC24B, RAB3A, HLA-DPB1, CD74, MCFD2, HLA-DPA1, HLA-G, HLA-A, HLA-B, SYT1, SLC17A7, SLC18A1, SLC18A2, SLC18A3, HLA-DQB2, HLA-DQB3, HLA-F, HLA-DQA1, SYNRG, SAR1B, HLA-E, HLA-C, B2M, HLA-DQB1, AQP2,
HLA-DQA2, AQP6, USO1, CLTCL1, CLTB, CLTC, CLTA, SEC23B

Gene set: transport vesicle membrane
The lipid bilayer surrounding a transport vesicle. (Gene Ontology, GO_0030658)
